Compounds and their targets, DrugCentral
Organism: Francisella tularensis subsp. tularensis (strain SCHU S4 / Schu 4)

butenafine: Enoyl-[acyl-carrier-protein] reductase [NADH] (fabI; pIC50 4.12; enzyme)
cytarabine: Enoyl-[acyl-carrier-protein] reductase [NADH] (fabI; pIC50 4.23; enzyme)
dicoumarol: Enoyl-[acyl-carrier-protein] reductase [NADH] (fabI; pIC50 4.33; enzyme)
pioglitazone: Enoyl-[acyl-carrier-protein] reductase [NADH] (fabI; pIC50 4.1; enzyme)
triclosan: Enoyl-[acyl-carrier-protein] reductase [NADH] (fabI; pIC50 5.89; enzyme)
